microRNA set: Basal cell carcinoma
Species: Homo sapiens
Database: miEAA, KEGG mature

microRNAs (1101):
hsa-let-7a-3p, hsa-let-7a-5p, hsa-let-7b-3p, hsa-let-7b-5p, hsa-let-7c-3p, hsa-let-7c-5p, hsa-let-7d-5p, hsa-let-7e-5p, hsa-let-7f-1-3p, hsa-let-7f-2-3p, hsa-let-7f-5p, hsa-let-7g-5p, hsa-let-7i-5p, hsa-miR-1-3p, hsa-miR-1-5p, hsa-miR-101-3p, hsa-miR-103a-3p, hsa-miR-105-5p, hsa-miR-106a-5p, hsa-miR-106b-3p, hsa-miR-106b-5p, hsa-miR-107, hsa-miR-10a-5p, hsa-miR-10b-5p, hsa-miR-1185-1-3p,
hsa-miR-1185-2-3p, hsa-miR-1193, hsa-miR-1197, hsa-miR-1202, hsa-miR-1207-5p, hsa-miR-122-3p, hsa-miR-122-5p, hsa-miR-1225-3p, hsa-miR-1226-3p, hsa-miR-1227-3p, hsa-miR-1228-3p, hsa-miR-1229-3p, hsa-miR-122b-5p, hsa-miR-1231, hsa-miR-1233-5p, hsa-miR-1237-5p, hsa-miR-1238-3p, hsa-miR-124-3p, hsa-miR-1245a, hsa-miR-1245b-3p, hsa-miR-1246, hsa-miR-1247-3p, hsa-miR-1247-5p, hsa-miR-1248, hsa-miR-1249-3p,
hsa-miR-1249-5p, hsa-miR-1250-3p, hsa-miR-1252-3p, hsa-miR-1252-5p, hsa-miR-1255b-2-3p, hsa-miR-1256, hsa-miR-1257, hsa-miR-125a-3p, hsa-miR-125a-5p, hsa-miR-125b-1-3p, hsa-miR-125b-5p, hsa-miR-126-5p, hsa-miR-1260b, hsa-miR-1264, hsa-miR-1270, hsa-miR-1271-3p, hsa-miR-1272, hsa-miR-1273h-5p, hsa-miR-1275, hsa-miR-1277-5p, hsa-miR-128-1-5p, hsa-miR-128-3p, hsa-miR-1285-3p, hsa-miR-1288-3p, hsa-miR-129-1-3p,
hsa-miR-129-2-3p, hsa-miR-129-5p, hsa-miR-1292-3p, hsa-miR-1293, hsa-miR-1294, hsa-miR-1296-3p, hsa-miR-1297, hsa-miR-1298-5p, hsa-miR-1301-3p, hsa-miR-1304-5p, hsa-miR-1305, hsa-miR-130a-3p, hsa-miR-130b-3p, hsa-miR-130b-5p, hsa-miR-132-3p, hsa-miR-1321, hsa-miR-133a-3p, hsa-miR-133b, hsa-miR-1343-5p, hsa-miR-135a-5p, hsa-miR-135b-3p, hsa-miR-135b-5p, hsa-miR-136-3p, hsa-miR-138-1-3p, hsa-miR-139-5p,
hsa-miR-140-5p, hsa-miR-141-3p, hsa-miR-142-3p, hsa-miR-144-3p, hsa-miR-145-5p, hsa-miR-1468-3p, hsa-miR-146a-5p, hsa-miR-146b-5p, hsa-miR-1470, hsa-miR-1471, hsa-miR-147a, hsa-miR-148a-3p, hsa-miR-148a-5p, hsa-miR-148b-3p, hsa-miR-148b-5p, hsa-miR-149-3p, hsa-miR-149-5p, hsa-miR-150-3p, hsa-miR-150-5p, hsa-miR-151a-5p, hsa-miR-152-3p, hsa-miR-153-5p, hsa-miR-1537-3p, hsa-miR-1537-5p, hsa-miR-154-3p,
hsa-miR-154-5p, hsa-miR-155-3p, hsa-miR-155-5p, hsa-miR-15a-5p, hsa-miR-15b-5p, hsa-miR-16-5p, hsa-miR-17-3p, hsa-miR-17-5p, hsa-miR-181a-2-3p, hsa-miR-181a-5p, hsa-miR-182-5p, hsa-miR-1825, hsa-miR-1827, hsa-miR-183-3p, hsa-miR-183-5p, hsa-miR-185-5p, hsa-miR-186-5p, hsa-miR-188-5p, hsa-miR-18a-3p, hsa-miR-18a-5p, hsa-miR-1908-5p, hsa-miR-1909-3p, hsa-miR-190a-3p, hsa-miR-1910-3p, hsa-miR-1910-5p,
hsa-miR-1911-3p, hsa-miR-1913, hsa-miR-1914-3p, hsa-miR-192-5p, hsa-miR-193a-3p, hsa-miR-193b-3p, hsa-miR-194-3p, hsa-miR-194-5p, hsa-miR-195-5p, hsa-miR-196a-5p, hsa-miR-1972, hsa-miR-1976, hsa-miR-198, hsa-miR-199a-5p, hsa-miR-19a-3p, hsa-miR-19b-3p, hsa-miR-200a-3p, hsa-miR-200a-5p, hsa-miR-200b-3p, hsa-miR-200b-5p, hsa-miR-200c-3p, hsa-miR-202-3p, hsa-miR-203a-3p, hsa-miR-203a-5p, hsa-miR-203b-3p,
hsa-miR-204-5p, hsa-miR-205-3p, hsa-miR-208a-3p, hsa-miR-208b-3p, hsa-miR-20a-3p, hsa-miR-20a-5p, hsa-miR-20b-3p, hsa-miR-20b-5p, hsa-miR-21-5p, hsa-miR-210-3p, hsa-miR-211-5p, hsa-miR-2110, hsa-miR-2113, hsa-miR-2114-5p, hsa-miR-2115-5p, hsa-miR-2116-3p, hsa-miR-2117, hsa-miR-212-3p, hsa-miR-214-3p, hsa-miR-214-5p, hsa-miR-215-5p, hsa-miR-216a-3p, hsa-miR-216b-5p, hsa-miR-217-5p, hsa-miR-218-5p,
hsa-miR-22-3p, hsa-miR-221-3p, hsa-miR-221-5p, hsa-miR-222-3p, hsa-miR-223-3p, hsa-miR-223-5p, hsa-miR-224-3p, hsa-miR-224-5p, hsa-miR-2276-5p, hsa-miR-2277-3p, hsa-miR-2278, hsa-miR-2355-5p, hsa-miR-23a-3p, hsa-miR-23a-5p, hsa-miR-23b-5p, hsa-miR-24-3p, hsa-miR-2467-3p, hsa-miR-2467-5p, hsa-miR-25-3p, hsa-miR-26a-1-3p, hsa-miR-26a-5p, hsa-miR-26b-5p, hsa-miR-27a-3p, hsa-miR-27a-5p, hsa-miR-27b-3p,
hsa-miR-28-3p, hsa-miR-28-5p, hsa-miR-2909, hsa-miR-297, hsa-miR-298, hsa-miR-299-5p, hsa-miR-29a-3p, hsa-miR-29a-5p, hsa-miR-29b-3p, hsa-miR-29c-3p, hsa-miR-29c-5p, hsa-miR-300, hsa-miR-301a-3p, hsa-miR-301b-3p, hsa-miR-302a-3p, hsa-miR-302a-5p, hsa-miR-302b-3p, hsa-miR-302c-3p, hsa-miR-302d-3p, hsa-miR-302e, hsa-miR-3064-3p, hsa-miR-3065-3p, hsa-miR-3065-5p, hsa-miR-30a-3p, hsa-miR-30a-5p,
hsa-miR-30b-3p, hsa-miR-30b-5p, hsa-miR-30c-1-3p, hsa-miR-30c-2-3p, hsa-miR-30c-5p, hsa-miR-30d-3p, hsa-miR-30d-5p, hsa-miR-30e-3p, hsa-miR-30e-5p, hsa-miR-31-5p, hsa-miR-3117-3p, hsa-miR-3120-5p, hsa-miR-3123, hsa-miR-3124-3p, hsa-miR-3126-5p, hsa-miR-3129-3p, hsa-miR-3138, hsa-miR-3139, hsa-miR-3144-3p, hsa-miR-3145-5p, hsa-miR-3147, hsa-miR-3148, hsa-miR-3150a-3p, hsa-miR-3150b-3p, hsa-miR-3151-5p,
hsa-miR-3153, hsa-miR-3154, hsa-miR-3160-3p, hsa-miR-3162-3p, hsa-miR-3165, hsa-miR-3169, hsa-miR-3170, hsa-miR-3173-3p, hsa-miR-3175, hsa-miR-3180, hsa-miR-3180-3p, hsa-miR-3180-5p, hsa-miR-3183, hsa-miR-3184-5p, hsa-miR-3187-5p, hsa-miR-3188, hsa-miR-3190-5p, hsa-miR-3194-5p, hsa-miR-3196, hsa-miR-3199, hsa-miR-32-3p, hsa-miR-32-5p, hsa-miR-3202, hsa-miR-320a-3p, hsa-miR-320c,
hsa-miR-323a-5p, hsa-miR-324-3p, hsa-miR-324-5p, hsa-miR-326, hsa-miR-328-5p, hsa-miR-329-3p, hsa-miR-330-3p, hsa-miR-331-3p, hsa-miR-331-5p, hsa-miR-335-3p, hsa-miR-335-5p, hsa-miR-338-3p, hsa-miR-339-5p, hsa-miR-33a-3p, hsa-miR-342-5p, hsa-miR-345-5p, hsa-miR-346, hsa-miR-34a-3p, hsa-miR-34a-5p, hsa-miR-34b-5p, hsa-miR-34c-3p, hsa-miR-3529-3p, hsa-miR-3606-3p, hsa-miR-3606-5p, hsa-miR-3609,
hsa-miR-361-3p, hsa-miR-3611, hsa-miR-3612, hsa-miR-3613-3p, hsa-miR-3614-5p, hsa-miR-3615, hsa-miR-3616-3p, hsa-miR-3617-5p, hsa-miR-3618, hsa-miR-3619-3p, hsa-miR-362-3p, hsa-miR-3622a-3p, hsa-miR-3622b-3p, hsa-miR-363-3p, hsa-miR-363-5p, hsa-miR-3646, hsa-miR-3648, hsa-miR-3650, hsa-miR-3658, hsa-miR-3659, hsa-miR-365a-3p, hsa-miR-365a-5p, hsa-miR-365b-3p, hsa-miR-365b-5p, hsa-miR-3662,
hsa-miR-3663-3p, hsa-miR-3664-3p, hsa-miR-3665, hsa-miR-3666, hsa-miR-3667-3p, hsa-miR-3668, hsa-miR-367-3p, hsa-miR-3672, hsa-miR-3675-3p, hsa-miR-3679-3p, hsa-miR-3681-3p, hsa-miR-3681-5p, hsa-miR-3685, hsa-miR-3688-5p, hsa-miR-3689a-3p, hsa-miR-3689b-3p, hsa-miR-3689c, hsa-miR-3689d, hsa-miR-369-3p, hsa-miR-3691-5p, hsa-miR-370-3p, hsa-miR-370-5p, hsa-miR-3714, hsa-miR-371a-5p, hsa-miR-371b-5p,
hsa-miR-372-3p, hsa-miR-372-5p, hsa-miR-373-3p, hsa-miR-373-5p, hsa-miR-374a-3p, hsa-miR-374a-5p, hsa-miR-374b-5p, hsa-miR-374c-5p, hsa-miR-375-3p, hsa-miR-376c-3p, hsa-miR-377-3p, hsa-miR-377-5p, hsa-miR-378a-3p, hsa-miR-378a-5p, hsa-miR-378g, hsa-miR-378j, hsa-miR-379-3p, hsa-miR-381-3p, hsa-miR-383-3p, hsa-miR-384, hsa-miR-3910, hsa-miR-3911, hsa-miR-3914, hsa-miR-3919, hsa-miR-3924,
hsa-miR-3927-3p, hsa-miR-3929, hsa-miR-3934-5p, hsa-miR-3937, hsa-miR-3938, hsa-miR-3940-5p, hsa-miR-3941, hsa-miR-3972, hsa-miR-3973, hsa-miR-3975, hsa-miR-409-3p, hsa-miR-409-5p, hsa-miR-410-3p, hsa-miR-411-3p, hsa-miR-412-3p, hsa-miR-421, hsa-miR-423-3p, hsa-miR-423-5p, hsa-miR-424-5p, hsa-miR-425-5p, hsa-miR-4252, hsa-miR-4254, hsa-miR-4255, hsa-miR-4257, hsa-miR-4258,
hsa-miR-4260, hsa-miR-4261, hsa-miR-4263, hsa-miR-4265, hsa-miR-4266, hsa-miR-4267, hsa-miR-4268, hsa-miR-4271, hsa-miR-4276, hsa-miR-4279, hsa-miR-4281, hsa-miR-4282, hsa-miR-4286, hsa-miR-4289, hsa-miR-429, hsa-miR-4290, hsa-miR-4291, hsa-miR-4295, hsa-miR-4296, hsa-miR-4300, hsa-miR-4306, hsa-miR-4307, hsa-miR-4308, hsa-miR-4310, hsa-miR-4313,
hsa-miR-4316, hsa-miR-432-3p, hsa-miR-4322, hsa-miR-4328, hsa-miR-4329, hsa-miR-4418, hsa-miR-4421, hsa-miR-4425, hsa-miR-4427, hsa-miR-4433a-3p, hsa-miR-4433a-5p, hsa-miR-4433b-3p, hsa-miR-4434, hsa-miR-4435, hsa-miR-4436a, hsa-miR-4436b-3p, hsa-miR-4436b-5p, hsa-miR-4438, hsa-miR-4447, hsa-miR-4450, hsa-miR-4452, hsa-miR-4455, hsa-miR-4458, hsa-miR-4463, hsa-miR-4464,
hsa-miR-4465, hsa-miR-4468, hsa-miR-4469, hsa-miR-4471, hsa-miR-4472, hsa-miR-4474-3p, hsa-miR-4477a, hsa-miR-4478, hsa-miR-4483, hsa-miR-4484, hsa-miR-4486, hsa-miR-4487, hsa-miR-4488, hsa-miR-4496, hsa-miR-449a, hsa-miR-449b-3p, hsa-miR-4500, hsa-miR-4502, hsa-miR-4504, hsa-miR-4505, hsa-miR-4506, hsa-miR-4507, hsa-miR-450a-1-3p, hsa-miR-450a-2-3p, hsa-miR-4510,
hsa-miR-4516, hsa-miR-452-5p, hsa-miR-4525, hsa-miR-4527, hsa-miR-4530, hsa-miR-4531, hsa-miR-4533, hsa-miR-4537, hsa-miR-4539, hsa-miR-454-3p, hsa-miR-455-3p, hsa-miR-4632-3p, hsa-miR-4632-5p, hsa-miR-4633-3p, hsa-miR-4635, hsa-miR-4639-5p, hsa-miR-4641, hsa-miR-4643, hsa-miR-4644, hsa-miR-4645-5p, hsa-miR-4648, hsa-miR-4649-3p, hsa-miR-4650-3p, hsa-miR-4650-5p, hsa-miR-4651,
hsa-miR-4654, hsa-miR-4658, hsa-miR-4659a-3p, hsa-miR-4659b-3p, hsa-miR-466, hsa-miR-4662a-3p, hsa-miR-4664-5p, hsa-miR-4665-5p, hsa-miR-4666a-3p, hsa-miR-4667-3p, hsa-miR-4668-5p, hsa-miR-4670-3p, hsa-miR-4673, hsa-miR-4677-3p, hsa-miR-4678, hsa-miR-4679, hsa-miR-4680-3p, hsa-miR-4680-5p, hsa-miR-4681, hsa-miR-4682, hsa-miR-4684-5p, hsa-miR-4685-5p, hsa-miR-4689, hsa-miR-4690-3p, hsa-miR-4691-3p,
hsa-miR-4691-5p, hsa-miR-4693-3p, hsa-miR-4695-5p, hsa-miR-4697-3p, hsa-miR-4697-5p, hsa-miR-4698, hsa-miR-4700-3p, hsa-miR-4707-3p, hsa-miR-4709-3p, hsa-miR-4710, hsa-miR-4711-3p, hsa-miR-4712-5p, hsa-miR-4713-5p, hsa-miR-4716-3p, hsa-miR-4717-3p, hsa-miR-4717-5p, hsa-miR-4718, hsa-miR-4719, hsa-miR-4721, hsa-miR-4722-3p, hsa-miR-4722-5p, hsa-miR-4723-3p, hsa-miR-4723-5p, hsa-miR-4724-5p, hsa-miR-4725-3p,
hsa-miR-4728-5p, hsa-miR-4731-5p, hsa-miR-4732-5p, hsa-miR-4735-5p, hsa-miR-4736, hsa-miR-4738-3p, hsa-miR-4739, hsa-miR-4747-5p, hsa-miR-4748, hsa-miR-4753-3p, hsa-miR-4753-5p, hsa-miR-4755-5p, hsa-miR-4756-3p, hsa-miR-4756-5p, hsa-miR-4758-3p, hsa-miR-4759, hsa-miR-4760-5p, hsa-miR-4762-3p, hsa-miR-4763-3p, hsa-miR-4764-3p, hsa-miR-4764-5p, hsa-miR-4765, hsa-miR-4768-3p, hsa-miR-4768-5p, hsa-miR-4769-5p,
hsa-miR-4773, hsa-miR-4776-5p, hsa-miR-4778-3p, hsa-miR-4779, hsa-miR-4781-3p, hsa-miR-4784, hsa-miR-4787-3p, hsa-miR-4789-3p, hsa-miR-4789-5p, hsa-miR-4790-3p, hsa-miR-4793-3p, hsa-miR-4795-3p, hsa-miR-4795-5p, hsa-miR-4796-3p, hsa-miR-4799-5p, hsa-miR-484, hsa-miR-485-3p, hsa-miR-485-5p, hsa-miR-486-3p, hsa-miR-487a-5p, hsa-miR-487b-3p, hsa-miR-487b-5p, hsa-miR-491-3p, hsa-miR-491-5p, hsa-miR-493-3p,
hsa-miR-493-5p, hsa-miR-494-3p, hsa-miR-497-5p, hsa-miR-4999-5p, hsa-miR-499a-5p, hsa-miR-5000-3p, hsa-miR-5002-3p, hsa-miR-5003-5p, hsa-miR-5004-3p, hsa-miR-5006-3p, hsa-miR-5008-5p, hsa-miR-500b-3p, hsa-miR-501-5p, hsa-miR-5010-3p, hsa-miR-5010-5p, hsa-miR-5011-5p, hsa-miR-503-5p, hsa-miR-504-5p, hsa-miR-505-3p, hsa-miR-505-5p, hsa-miR-506-3p, hsa-miR-506-5p, hsa-miR-5088-3p, hsa-miR-509-3-5p, hsa-miR-509-5p,
hsa-miR-5093, hsa-miR-5094, hsa-miR-511-3p, hsa-miR-512-5p, hsa-miR-513a-3p, hsa-miR-513a-5p, hsa-miR-513b-3p, hsa-miR-513c-3p, hsa-miR-515-3p, hsa-miR-515-5p, hsa-miR-516a-3p, hsa-miR-5186, hsa-miR-5187-3p, hsa-miR-5189-3p, hsa-miR-5189-5p, hsa-miR-518a-5p, hsa-miR-518c-3p, hsa-miR-5190, hsa-miR-5193, hsa-miR-5194, hsa-miR-5195-3p, hsa-miR-5196-3p, hsa-miR-5196-5p, hsa-miR-5197-5p, hsa-miR-519a-3p,
hsa-miR-519b-3p, hsa-miR-519c-3p, hsa-miR-519d-3p, hsa-miR-519e-3p, hsa-miR-520a-3p, hsa-miR-520b-3p, hsa-miR-520c-3p, hsa-miR-520d-3p, hsa-miR-520e-3p, hsa-miR-520g-3p, hsa-miR-520h, hsa-miR-522-3p, hsa-miR-526b-3p, hsa-miR-526b-5p, hsa-miR-527, hsa-miR-532-3p, hsa-miR-539-3p, hsa-miR-539-5p, hsa-miR-541-3p, hsa-miR-542-3p, hsa-miR-544b, hsa-miR-545-3p, hsa-miR-545-5p, hsa-miR-548aa, hsa-miR-548ac,
hsa-miR-548ae-3p, hsa-miR-548ah-3p, hsa-miR-548ah-5p, hsa-miR-548aj-3p, hsa-miR-548aj-5p, hsa-miR-548am-3p, hsa-miR-548an, hsa-miR-548ao-5p, hsa-miR-548ap-3p, hsa-miR-548aq-3p, hsa-miR-548as-3p, hsa-miR-548aw, hsa-miR-548ax, hsa-miR-548az-5p, hsa-miR-548bb-3p, hsa-miR-548c-3p, hsa-miR-548d-3p, hsa-miR-548e-3p, hsa-miR-548f-5p, hsa-miR-548g-5p, hsa-miR-548h-3p, hsa-miR-548j-3p, hsa-miR-548l, hsa-miR-548m, hsa-miR-548t-3p,
hsa-miR-548t-5p, hsa-miR-548x-3p, hsa-miR-548x-5p, hsa-miR-548z, hsa-miR-550a-3-5p, hsa-miR-550a-5p, hsa-miR-550b-2-5p, hsa-miR-5571-5p, hsa-miR-5572, hsa-miR-558, hsa-miR-5580-3p, hsa-miR-5582-3p, hsa-miR-5583-3p, hsa-miR-5583-5p, hsa-miR-5584-5p, hsa-miR-5585-3p, hsa-miR-5586-3p, hsa-miR-5587-3p, hsa-miR-5588-3p, hsa-miR-5591-5p, hsa-miR-561-3p, hsa-miR-567, hsa-miR-5681a, hsa-miR-5681b, hsa-miR-5683,
hsa-miR-5684, hsa-miR-5685, hsa-miR-5692a, hsa-miR-5692b, hsa-miR-5692c, hsa-miR-5693, hsa-miR-5696, hsa-miR-5697, hsa-miR-5698, hsa-miR-5699-3p, hsa-miR-570-3p, hsa-miR-5700, hsa-miR-5701, hsa-miR-5702, hsa-miR-5703, hsa-miR-572, hsa-miR-574-5p, hsa-miR-576-5p, hsa-miR-578, hsa-miR-5787, hsa-miR-579-3p, hsa-miR-581, hsa-miR-582-3p, hsa-miR-582-5p, hsa-miR-583,
hsa-miR-589-3p, hsa-miR-590-3p, hsa-miR-591, hsa-miR-593-3p, hsa-miR-595, hsa-miR-600, hsa-miR-603, hsa-miR-605-5p, hsa-miR-607, hsa-miR-6073, hsa-miR-6074, hsa-miR-6077, hsa-miR-608, hsa-miR-6081, hsa-miR-6083, hsa-miR-6086, hsa-miR-6089, hsa-miR-6090, hsa-miR-612, hsa-miR-6124, hsa-miR-6127, hsa-miR-6129, hsa-miR-6130, hsa-miR-6133, hsa-miR-6134,
hsa-miR-615-3p, hsa-miR-615-5p, hsa-miR-616-5p, hsa-miR-618, hsa-miR-619-3p, hsa-miR-622, hsa-miR-623, hsa-miR-624-3p, hsa-miR-625-5p, hsa-miR-629-3p, hsa-miR-637, hsa-miR-638, hsa-miR-639, hsa-miR-640, hsa-miR-641, hsa-miR-642a-3p, hsa-miR-642a-5p, hsa-miR-642b-3p, hsa-miR-645, hsa-miR-6499-3p, hsa-miR-650, hsa-miR-6500-5p, hsa-miR-6501-3p, hsa-miR-6502-3p, hsa-miR-6503-5p,
hsa-miR-6507-3p, hsa-miR-6507-5p, hsa-miR-6508-3p, hsa-miR-651-3p, hsa-miR-651-5p, hsa-miR-6511a-5p, hsa-miR-6513-3p, hsa-miR-6516-3p, hsa-miR-6516-5p, hsa-miR-654-3p, hsa-miR-654-5p, hsa-miR-655-3p, hsa-miR-655-5p, hsa-miR-656-3p, hsa-miR-657, hsa-miR-659-5p, hsa-miR-660-3p, hsa-miR-663a, hsa-miR-664a-3p, hsa-miR-664b-3p, hsa-miR-665, hsa-miR-670-3p, hsa-miR-6715a-3p, hsa-miR-6715b-3p, hsa-miR-6719-3p,
hsa-miR-6721-5p, hsa-miR-6722-3p, hsa-miR-6726-5p, hsa-miR-6727-3p, hsa-miR-6730-5p, hsa-miR-6731-5p, hsa-miR-6732-3p, hsa-miR-6732-5p, hsa-miR-6733-5p, hsa-miR-6734-5p, hsa-miR-6735-5p, hsa-miR-6736-3p, hsa-miR-6737-5p, hsa-miR-6738-5p, hsa-miR-6739-5p, hsa-miR-6740-5p, hsa-miR-6742-5p, hsa-miR-6745, hsa-miR-6747-3p, hsa-miR-6747-5p, hsa-miR-6749-3p, hsa-miR-6749-5p, hsa-miR-675-5p, hsa-miR-6750-5p, hsa-miR-6751-5p,
hsa-miR-6752-3p, hsa-miR-6752-5p, hsa-miR-6753-3p, hsa-miR-6753-5p, hsa-miR-6754-3p, hsa-miR-6755-5p, hsa-miR-6756-5p, hsa-miR-6757-3p, hsa-miR-6758-3p, hsa-miR-6758-5p, hsa-miR-6759-5p, hsa-miR-6760-5p, hsa-miR-6761-5p, hsa-miR-6763-5p, hsa-miR-6765-3p, hsa-miR-6765-5p, hsa-miR-6766-5p, hsa-miR-6768-3p, hsa-miR-6769a-5p, hsa-miR-6769b-3p, hsa-miR-6769b-5p, hsa-miR-6770-5p, hsa-miR-6778-3p, hsa-miR-6778-5p, hsa-miR-6779-5p,
hsa-miR-6780a-5p, hsa-miR-6780b-5p, hsa-miR-6785-3p, hsa-miR-6785-5p, hsa-miR-6787-3p, hsa-miR-6787-5p, hsa-miR-6788-3p, hsa-miR-6788-5p, hsa-miR-6789-3p, hsa-miR-6790-3p, hsa-miR-6790-5p, hsa-miR-6792-3p, hsa-miR-6793-3p, hsa-miR-6794-5p, hsa-miR-6795-5p, hsa-miR-6796-5p, hsa-miR-6797-5p, hsa-miR-6798-5p, hsa-miR-6799-5p, hsa-miR-6801-5p, hsa-miR-6802-5p, hsa-miR-6803-3p, hsa-miR-6803-5p, hsa-miR-6804-3p, hsa-miR-6805-5p,
hsa-miR-6806-5p, hsa-miR-6807-3p, hsa-miR-6807-5p, hsa-miR-6808-5p, hsa-miR-6809-3p, hsa-miR-6812-5p, hsa-miR-6814-3p, hsa-miR-6815-5p, hsa-miR-6816-5p, hsa-miR-6817-3p, hsa-miR-6818-3p, hsa-miR-6818-5p, hsa-miR-6819-5p, hsa-miR-6821-3p, hsa-miR-6822-5p, hsa-miR-6825-5p, hsa-miR-6826-5p, hsa-miR-6827-5p, hsa-miR-6828-3p, hsa-miR-6830-5p, hsa-miR-6831-5p, hsa-miR-6832-3p, hsa-miR-6832-5p, hsa-miR-6833-3p, hsa-miR-6834-5p,
hsa-miR-6835-5p, hsa-miR-6837-5p, hsa-miR-6838-3p, hsa-miR-6838-5p, hsa-miR-6839-5p, hsa-miR-6840-3p, hsa-miR-6841-5p, hsa-miR-6842-5p, hsa-miR-6843-3p, hsa-miR-6845-3p, hsa-miR-6847-5p, hsa-miR-6848-3p, hsa-miR-6849-3p, hsa-miR-6849-5p, hsa-miR-6851-5p, hsa-miR-6854-5p, hsa-miR-6855-5p, hsa-miR-6856-5p, hsa-miR-6858-3p, hsa-miR-6858-5p, hsa-miR-6860, hsa-miR-6864-3p, hsa-miR-6865-3p, hsa-miR-6865-5p, hsa-miR-6866-3p,
hsa-miR-6867-5p, hsa-miR-6869-5p, hsa-miR-6870-5p, hsa-miR-6871-5p, hsa-miR-6872-3p, hsa-miR-6872-5p, hsa-miR-6873-3p, hsa-miR-6873-5p, hsa-miR-6874-3p, hsa-miR-6874-5p, hsa-miR-6875-3p, hsa-miR-6875-5p, hsa-miR-6878-5p, hsa-miR-6879-5p, hsa-miR-6880-5p, hsa-miR-6882-3p, hsa-miR-6882-5p, hsa-miR-6883-5p, hsa-miR-6884-5p, hsa-miR-6885-5p, hsa-miR-6886-3p, hsa-miR-6886-5p, hsa-miR-6887-3p, hsa-miR-6887-5p, hsa-miR-6889-3p,
hsa-miR-6891-5p, hsa-miR-6892-3p, hsa-miR-6893-3p, hsa-miR-6893-5p, hsa-miR-6895-3p, hsa-miR-7-1-3p, hsa-miR-7-2-3p, hsa-miR-7-5p, hsa-miR-708-5p, hsa-miR-7106-5p, hsa-miR-7107-3p, hsa-miR-7108-3p, hsa-miR-7108-5p, hsa-miR-7109-3p, hsa-miR-7109-5p, hsa-miR-7110-3p, hsa-miR-7110-5p, hsa-miR-7111-5p, hsa-miR-7113-3p, hsa-miR-7113-5p, hsa-miR-7150, hsa-miR-7151-3p, hsa-miR-7154-5p, hsa-miR-7155-3p, hsa-miR-7155-5p,
hsa-miR-7157-5p, hsa-miR-7159-5p, hsa-miR-7161-3p, hsa-miR-7162-3p, hsa-miR-744-5p, hsa-miR-7515, hsa-miR-764, hsa-miR-765, hsa-miR-766-3p, hsa-miR-766-5p, hsa-miR-767-3p, hsa-miR-769-3p, hsa-miR-769-5p, hsa-miR-770-5p, hsa-miR-7704, hsa-miR-7843-5p, hsa-miR-7847-3p, hsa-miR-7849-3p, hsa-miR-7850-5p, hsa-miR-7852-3p, hsa-miR-7853-5p, hsa-miR-7854-3p, hsa-miR-7856-5p, hsa-miR-7974, hsa-miR-7977,
hsa-miR-8052, hsa-miR-8055, hsa-miR-8059, hsa-miR-8060, hsa-miR-8061, hsa-miR-8062, hsa-miR-8063, hsa-miR-8064, hsa-miR-8071, hsa-miR-8073, hsa-miR-8078, hsa-miR-8079, hsa-miR-8081, hsa-miR-8083, hsa-miR-8085, hsa-miR-8485, hsa-miR-873-3p, hsa-miR-873-5p, hsa-miR-875-5p, hsa-miR-877-3p, hsa-miR-885-3p, hsa-miR-885-5p, hsa-miR-887-5p, hsa-miR-888-3p, hsa-miR-891a-3p,
hsa-miR-891b, hsa-miR-892b, hsa-miR-892c-5p, hsa-miR-9-5p, hsa-miR-920, hsa-miR-922, hsa-miR-92a-1-5p, hsa-miR-92a-2-5p, hsa-miR-92a-3p, hsa-miR-92b-3p, hsa-miR-93-3p, hsa-miR-93-5p, hsa-miR-934, hsa-miR-935, hsa-miR-937-5p, hsa-miR-938, hsa-miR-939-5p, hsa-miR-940, hsa-miR-942-5p, hsa-miR-95-3p, hsa-miR-95-5p, hsa-miR-9500, hsa-miR-96-5p, hsa-miR-98-3p, hsa-miR-98-5p,
hsa-miR-99b-3p
